Organism: Drosophila melanogaster
Source: Gene Ontology annotations
Aspect: molecular function
Evidence codes: IBA biological aspect of ancestor

Genes annotated directly (1):
- Maf1 (Maf1): enables, IBA

GO term: RNA polymerase III core binding
Binding to an RNA polymerase III core enzyme, a multisubunit eukaryotic nuclear RNA polymerase typically composed of seventeen subunits.
Identifier: GO:0000994
Parent terms: is a RNA polymerase core enzyme binding
